Organism: Homo sapiens
Source: TFLink, small-scale evidence

Targets (1):
- ODC1 (ornithine decarboxylase 1): chromatin immunoprecipitation assay, inferred by curator [GTRD, TRRUST]; PMID 27924024, 29087512, 19960435

Transcription factor: MLX (MAX dimerization protein MLX)
